Organism: Mus musculus
Source: SMPDB, Enrichment Map gene sets
Note: members projected from human orthologs

Genes (34):
Hk2 Eno1b Slc16a4 Pdha2 Dhtkd1 Gls2 Pcx G6pdx Dld Mpc1 Mdh1 Dlat Suclg2 Idh3b Pgd Sdha Aco2 Taldo1 Idh3a Cs Suclg1 Sdhb Gpi1 Aco1 Pgk1
Slc1a2 Glud1 Idh1 Pfkp Pkm Rpia Tktl2 Fh1 Pdhb

Pathway: Warburg Effect
Identifier: SMP0087527
